# Voltage-gated potassium channel subunits (KV)

Organism: Drosophila melanogaster
Source: FlyBase gene groups

Hyperpolarization-activated cyclic nucleotide-gated potassium channels (HCN) (1):
- Ih (I[[h]] channel)

Calcium and voltage-activated large conductance potassium channels (BKCA) (1):
slo

Voltage-gated potassium channel - beta subunits (KV-B) (1):
Hk

Voltage-gated potassium channel - alpha subunits (KV-A) (9):
- eag (ether a go-go)
- Elk (Eag-like K[+] channel)
- KCNQ (KCNQ potassium channel)
- sei (seizure)
- Sh (Shaker)
- Shab (Shaker cognate b)
- Shal (Shaker cognate l)
- Shaw (Shaker cognate w)
- Shawl (Shaw-like)

Sodium and voltage-activated large conductance potassium channels (BKNA) (1):
SLO2

Identifier: FBgg0000506
Parent terms: subgroup of Voltage-gated ion channel subunits (VGIC); subgroup of Potassium channel subunits (KCN)
Child terms with annotated genes: Hyperpolarization-activated cyclic nucleotide-gated potassium channels (HCN) (1); Calcium and voltage-activated large conductance potassium channels (BKCA) (1); Voltage-gated potassium channel - beta subunits (KV-B) (1); Voltage-gated potassium channel - alpha subunits (KV-A) (9); Sodium and voltage-activated large conductance potassium channels (BKNA) (1)
